Gene set: mitosis variant WBPhenotype:0001743
Species: Caenorhabditis elegans
Database: WormEnrichr library RNAi Phenotypes WormBase 2018
Set type: genes associated with a phenotype

Genes (50):
- rig-4 (Protein sidekick homolog)
- klp-19 (Kinesin-like protein klp-19)
- ecps-1 (Proteasome component Ecm29 N-terminal domain-containing protein)
- tbb-2 (Tubulin beta-2 chain)
- mec-7 (Tubulin beta-1 chain)
- fzr-1 (Fizzy-related protein homolog)
- cdk-1 (Cyclin-dependent kinase 1)
- tbb-1 (Tubulin beta chain)
- paa-1 (putative serine/threonine-protein phosphatase PP2A regulatory subunit)
- tor-1 (Torsin)
- tbg-1 (Tubulin gamma chain)
- spc-1 (Spectrin alpha chain)
- C33D9.13 (uncharacterized protein)
- Y71G12B.27 (Cyclin-dependent kinases regulatory subunit)
- swsn-6 (Actin-related protein 4)
- tba-1 (Tubulin alpha chain)
- unc-59 (Septin)
- cpn-1 (Calponin-homology (CH) domain-containing protein)
- cul-1 (Cullin-1)
- cdk-4 (Cyclin-dependent kinase 4 homolog)
- cks-1 (Cyclin-dependent kinases regulatory subunit)
- bub-3 (Mitotic checkpoint protein bub-3)
- plk-1 (Serine/threonine-protein kinase plk-1)
- dnc-1 (Dynactin subunit 1;Dynein associated protein domain-containing protein)
- gsp-2 (Serine/threonine-protein phosphatase PP1-beta)
- klp-12 (Kinesin-like protein klp-12)
- klp-7 (Kinesin-like protein)
- emb-27 (Cell division cycle protein 16 homolog)
- cls-1 (Protein CLASP-1)
- gck-1 (Germinal center kinase 1;non-specific serine/threonine protein kinase)
- ben-1 (Tubulin beta chain)
- cdc-48.3 (ATPase family protein 2 homolog)
- tba-2 (Tubulin alpha-2 chain)
- tba-4 (Tubulin alpha chain)
- klp-3 (Kinesin-like protein;Kinesin-like protein klp-3)
- dnc-2 (putative dynactin subunit 2)
- lmn-1 (Lamin-1)
- cls-3 (Protein CLASP-3)
- cki-2 (Cyclin-dependent kinase inhibitor domain-containing protein)
- atn-1 (Alpha-actinin, sarcomeric)
- goa-1 (Guanine nucleotide-binding protein G(o) subunit alpha)
- tbb-4 (Tubulin beta-4 chain)
- mec-12 (Detyrosinated tubulin alpha-3 chain)
- unc-43 (Calcium/calmodulin-dependent protein kinase II association-domain domain-containing protein;Calcium/calmodulin-dependent protein kinase type II)
- pph-6 (Serine/threonine-protein phosphatase 6 catalytic subunit)
- air-2 (Aurora/IPL1-related protein kinase 2)
- C33G8.2 (Cylicin-2)
- phg-1 (Growth arrest-specific protein 1 homolog)
- cls-2 (Protein CLASP-2;TOG domain-containing protein)
- tor-2 (Torsin)
